Organism: Homo sapiens
Source: Enrichr library Rummagene kinases
Set type: gene sets mined from supplementary tables of open-access papers
Resource: https://rummagene.com/

Genes (108):
PDCD6, PRKACA, HNRNPA1L2, HSP90AB3P, ILF3, CEP192, MATR3, HSPA2, PCMT1, HNRNPU, CALU, IGF2BP1, NDC80, IGF2BP3, TUBB4B, SRPK2, CSNK2A3, SRPK1, HNRNPD, LARP7, TARS1, PPP1CA, CTNND1, LARP1, NUF2,
CKAP5, SOD2, UBA1, EEF1A2, HARS2, NUCLEOLIN, HNRNPA1, CTPS1, CEP55, MAPRE2, YBX1, EEF1A1P5, UBE2NL, PFKM, PLK1, SEC61B, HNRNPK, SNX9, EEF1A1, RANBP3, ZSWIM8, XPO1, KIF2C, HSPA9, DHX9,
TRIM28, SMC2, PPP1CC, CHUK, KIF11, AURKB, CDC37, ENTR1, ATAD3C, ATAD3B, HSPD1, HSPA8, TP53, CSNK2A1, ARPC2, TPX2, HSPA1B, SNX18, EEF2, DDX5, ASCC1, NPM1, LIMD1, PRRC2C, IRS4,
EPRS1, CNOT2, HSP90AA1, HSP90AB1, FUS, IARS1, SH3GL1, CDC20, RAB10, ILF2, ATAD3A, EZR, SRP9, HNRNPA2B1, LRPPRC, AURKA, FABP5P3, DDB1, SNW1, ARFGAP1, MECR, TUBG1, SKP1, HSPA5, GAPVD1,
TUBB, USP9X, UBE2N, HSP90AA4P, FABP5, CTNNB1, PRKCSH, HNRNPA1L3

Gene set: PMC6140714-elife-38111-supp2.xlsx-Reported AURKA interactors-Gene AURKA
Study: PMC6140714
